Compound: nicardipine
Species: Homo sapiens
Database: DSigDB
Evidence: approved drug, PubChem bioassay activity

Targets (17):
- ATXN2 (ataxin 2): Potency 19.9526 uM; Potency 35.4813 uM
- DRD1 (dopamine receptor D1): Potency 7.0795 uM
- CYP2C9 (cytochrome P450 family 2 subfamily C member 9): Ki 0.28 uM
- ESR1 (estrogen receptor 1): Potency 23.9145 uM; Ratio Potency (uM) 26.8325 uM
- HSPB1 (heat shock protein family B (small) member 1): Ratio Potency (uM) 32.228 uM
- STK33 (serine/threonine kinase 33)
- PRKN (parkin RBR E3 ubiquitin protein ligase): Potency 16.3601 uM
- ABCB1 (ATP binding cassette subfamily B member 1): IC50 4.7863 uM; IC50 5.12861 uM
- ATAD5 (ATPase family AAA domain containing 5): Potency 16.3535 uM
- TDP1 (tyrosyl-DNA phosphodiesterase 1): Potency 9.4411 uM; Potency 13.3359 uM; Potency 17.229 uM
- NR3C1 (nuclear receptor subfamily 3 group C member 1): Potency 23.9145 uM
- CYP19A1 (cytochrome P450 family 19 subfamily A member 1): Potency 29.8493 uM
- MTOR (mechanistic target of rapamycin kinase): Potency 18.4927 uM
- AR (androgen receptor): Potency 23.9145 uM; AR Potency (uM) 32.2305 uM
- ABCG2 (ATP binding cassette subfamily G member 2 (JR blood group)): IC50 16.5959 uM
- CBX1 (chromobox 1): Potency 22.3872 uM
- NR1H4 (nuclear receptor subfamily 1 group H member 4): Ratio Potency (uM) 3.34889 uM
